GO term: phosphatidylcholine intramembrane carrier activity
Species: Macaca mulatta
Database: Gene Ontology annotations
Description: Enables the transport of phosphatidylcholine from a region of a membrane to a different region on the same membrane.
Identifier: GO:0008525
Parent terms: is a intramembrane lipid carrier activity
Child terms with annotated genes: phosphatidylcholine floppase activity (7); phosphatidylcholine flippase activity (5)
Aspect: molecular function
Evidence codes: IBA biological aspect of ancestor; IEA electronic annotation

Genes annotated directly (5):
- PITPNB (phosphatidylinositol transfer protein beta): enables, IBA; IEA
- PCTP (phosphatidylcholine transfer protein): enables, IBA; IEA
- PITPNM2 (phosphatidylinositol transfer protein membrane associated 2): enables, IBA
- PITPNM1 (phosphatidylinositol transfer protein membrane associated 1): enables, IBA
- PITPNA (phosphatidylinositol transfer protein alpha): enables, IEA; IBA

Further genes annotated to more specific terms (10):
ABCA1 ABCA3 ABCA7 ABCB1 ABCB4 ABCG1 ATP10A ATP10B ATP8B1 ATP8B2
